Organism: Homo sapiens
Source: miEAA, GO Annotations indirect mature

microRNAs (48):
- hsa-let-7g-3p
- hsa-miR-106a-5p
- hsa-miR-106b-5p
- hsa-miR-125a-5p
- hsa-miR-146a-5p
- hsa-miR-17-5p
- hsa-miR-186-3p
- hsa-miR-20a-5p
- hsa-miR-20b-5p
- hsa-miR-214-3p
- hsa-miR-302a-3p
- hsa-miR-302b-3p
- hsa-miR-302c-3p
- hsa-miR-302d-3p
- hsa-miR-302e
- hsa-miR-372-3p
- hsa-miR-373-3p
- hsa-miR-4438
- hsa-miR-4640-5p
- hsa-miR-4726-5p
- hsa-miR-4731-5p
- hsa-miR-4735-5p
- hsa-miR-4775
- hsa-miR-5089-5p
- hsa-miR-512-3p
- hsa-miR-519d-3p
- hsa-miR-520a-3p
- hsa-miR-520b-3p
- hsa-miR-520c-3p
- hsa-miR-520d-3p
- hsa-miR-520e-3p
- hsa-miR-520g-3p
- hsa-miR-520h
- hsa-miR-526b-3p
- hsa-miR-5589-5p
- hsa-miR-590-3p
- hsa-miR-619-5p
- hsa-miR-6504-3p
- hsa-miR-6506-5p
- hsa-miR-6508-3p
- hsa-miR-6512-3p
- hsa-miR-6720-5p
- hsa-miR-6807-5p
- hsa-miR-6849-3p
- hsa-miR-6853-5p
- hsa-miR-7151-3p
- hsa-miR-93-5p
- hsa-miR-98-5p

microRNA set: chemokine receptor antagonist activity (GO:0046817)
